Organism: Homo sapiens
Source: UniBind robust binding sites (part 6 of 6)
Method: ChIP-seq peaks with a well-placed motif match, within 1000 bases of a transcription start site; from most of the collection's experiments

Genes with a site, most supported first, continued:
RN7SL382P, RAB33B, LOC105377451, ENSG00000286320, CLGN, RNF150, ENSG00000249806, INPP4B, USP38, USP38-DT, LOC124900792, OTUD4, SMAD1, ENSG00000151611, LSM6, MIR548G, TMEM184C, ENSG00000251298, PRMT9, ARHGAP10, AC105343.1, RNU7-194P, ENSG00000183432, SH3D19, FHIP1A,
LOC102724700, AC097375.1, FBXW7-AS1, FBXW7, AC023424.3, MIR4453HG, MIR4453, TMEM131L, RNF175, SFRP2, MAP9, ENSG00000280284, ENSG00000250622, GLRB, AC017037.5, GASK1B, GASK1B-AS1, RXFP1, LOC124900922, PPID, FNIP2, MIR3688-1, MIR3688-2, TMA16, MSMO1,
MIR578, ENSG00000250725, TLL1, DDX60L, ENSG00000251171, NEK1, AADAT, MIR6082, ENSG00000248637, HMGB2, ENSG00000288728, AC093849.3, AC106895.1, LINC02268, ENSG00000289210, MIR4276, HPGD, ENSG00000251584, GPM6A-AS1, GPM6A, LOC124900182, ASB5, HAFML, AGA-DT, AC103879.1,
AC020551.1, LOC124900818, AC108142.1, AC114798.1, AC019193.3, CLDN22, CDKN2AIP, RNU6-479P, TRAPPC11, IRF2, ENSG00000271538, SNX25, CYP4V2, KLKB1, F11, ENSG00000249747, AC108046.1, ZFP42, ENSG00000248949, ENSG00000271119, ENSG00000291055, LOC124901165, AC091891.1, LOC107984098, AC025773.1,
AC106799.1, AC010634.1, ICE1, ICE1-DT, AC026736.1, LINC02236, ENSG00000200243, ENSG00000285689, LINC02123, ENSG00000280338, AC091912.3, AC091965.4, MIR4458, ENSG00000279698, RNA5SP177, LINC02112, AC034229.4, CCT5, ATPSCKMT, ROPN1L, ENSG00000250600, ENSG00000251196, ENSG00000288967, ZNF622, ENSG00000289112,
LINC02223, RN7SL58P, AC091946.2, AC091946.1, CDH12, TRPC6P9, ENSG00000249562, ENSG00000279531, PURPL, RNU6-358P, MTMR12, AC034223.1, ENSG00000249360, C1QTNF3, AC025754.1, BRIX1, SPEF2, AC008957.2, NIPBL-DT, NUP155, ENSG00000248587, AC034226.1, AIG1P1, ENSG00000289196, LOC124900196,
PRKAA1, ENSG00000288911, RPL37, CARD6, PLCXD3, ENSG00000240281, AC108099.1, CCDC152, ENSG00000251131, ANXA2R-AS1, CCL28, FGF10, FGF10-AS1, AC008808.1, LINC02106, RNU6-1296P, ISL1, ENSG00000249338, AC022433.1, PELO-AS1, ENSG00000288539, ENSG00000279638, ENSG00000249069, HSPB3, CSPG4BP,
GPX8, MTREX, DHX29, ENSG00000248727, ENSG00000237705, SETD9, MIER3, ENSG00000248475, NDUFB4P2, DEPDC1B, ENSG00000287434, ENSG00000233847, ZSWIM6, ENSG00000288936, LINC03122, DIMT1, RNU6-661P, RN7SL169P, SHISAL2B, CENPK, TRIM23, ERBIN, ENSG00000269961, ENSG00000251391, TILRLS,
LINC02997, ENSG00000253801, AC010280.1, ENSG00000249352, AC093523.1, ENSG00000220986, SNORA50D, CENPH, ENSG00000280187, KGD4, ENSG00000253536, MIR4803, LOC340090, RNU7-196P, LINC01333, HEXB, ENC1, NSA2, GFM2, ENSG00000249157, ENSG00000251078, IQGAP2, F2RL1, WDR41, AP3B1,
SCAMP1, SCAMP1-AS1, JMY, THBS4, FAM151B, FAM151B-DT, ENSG00000214857, ENSG00000248192, AC027338.2, XRCC4, TMEM167A, VCAN-AS1, HAPLN1, ENSG00000250359, LINC02059, RN7SKP34, RASA1, CCNH, ENSG00000248708, ENSG00000250705, MEF2C-AS2, ENSG00000289008, MEF2C-AS1, LOC102724637, AC099554.1,
CETN3, CETN3-AS1, LYSMD3, ADGRV1, AC123595.2, LUCAT1, NR2F1-AS1, ENSG00000278905, MCTP1, GPR150, MIR583, RNU6-524P, CAST, ERAP1, RIOK2, AC008883.3, RGMB, RGMB-AS1, AC008522.1, ENSG00000249017, PDZPH1P, NUDT12, LOC101930276, FBXL17, ENSG00000286503,
RACK1P1, ENSG00000250441, MAN2A1, TMEM232, SLC25A46, NREP-AS1, LINC02200, APC, DCP2, RN7SKP89, TMED7, TMED7-TICAM2, ENSG00000251118, CDO1, COMMD10, ENSG00000271918, SEMA6A-AS1, ENSG00000239528, RPS17P2, LOC107986375, LOC124900192, LOC124901051, ENSG00000250891, DMXL1, ENSG00000248853,
ENSG00000279860, ZNF474-AS1, SNCAIP, ENSG00000272139, SNCAIP-AS2, SNCAIP-AS3, SNX2, AC008669.1, SNX24, ENSG00000279772, CSNK1G3, ENSG00000288890, AC016556.1, AC025465.2, ZNF608, AC109464.2, GRAMD2B, LMNB1, LMNB1-DT, AC010424.3, ENSG00000248799, CCDC192, FBN2, ISOC1, ADAMTS19,
ENSG00000249312, RPL11P2, HINT1, CDC42SE2, ACSL6-AS1, AC063976.1, P4HA2-AS1, KIF3A, SEPTIN8, ATP6V0E1P1, LOC105379178, RPL6P15, C5orf15, SKP1, SEC24A, DDX46, C5orf24, PCBD2, ENSG00000279799, PITX1-AS1, NEUROG1, LOC107986453, SLC25A48, SMAD5-AS1, ENSG00000274934,
ENSG00000275646, ENSG00000277524, HNRNPA0, MYOT, FAM13B, ENSG00000246323, NME5, ENSG00000289267, EGR1, CTNNA1-AS1, LRRTM2, SNORA74D, MATR3, AC135457.1, RNU5B-4P, UBE2D2, CXXC5-AS1, AC008667.1, LOC124901194, APBB3, SLC35A4, LOC124900208, WDR55, ZMAT2, VTRNA1-2,
PCDHA12, PCDHB1, PCDHB4, PCDHB5, PCDHB17P, AC244517.12, PCDHB7, PCDHB16, ENSG00000279068, PCDHB9, PCDHB10, PCDHB15, PCDHGA8, PCDHGB7, PCDHGA11, PCDHGB9P, PCDHGC3, ENSG00000240974, ENSG00000228737, DELE1, AC005740.4, ENSG00000254099, AC005592.1, ARHGAP26, ENSG00000279679,
ENSG00000279130, PLAC8L1, TCERG1, ENSG00000250407, AC010251.1, STK32A, ENSG00000250343, DPYSL3, JAKMIP2, SCGB3A2, AC011352.1, AC011352.3, ENSG00000250346, SPINK5, SPINK9, FBXO38, ENSG00000253865, MIR145, ARHGEF37, HMGXB3, TIGD6, ENSG00000241907, CSF1R, CDX1, ARSI,
ENSG00000254333, MYOZ3, ENSG00000250309, IRGM, TNIP1, ENSG00000289970, PDGFRL2P, GM2A, ATP6V1G1P5, SLC36A1, AC011374.2, GLRA1, NMUR2, RPL36AP20, LINC01470, RN7SL177P, LINC01861, AC091962.1, RN7SL655P, RPL21P57, FAXDC2, KIF4B, AC008676.1, ENSG00000253630, RNU6-260P,
AC025437.2, EBF1, LINC02202, AC134043.2, UBLCP1, ENSG00000288764, CCNJL, GABRG2, AC091973.1, TENM2, FBLL1, ENSG00000253861, ENSG00000248222, ENSG00000279752, RANBP17, STK10, NEURL1B, DUSP1, ENSG00000289170, ENSG00000254328, STC2, AC008663.3, ENSG00000253428, LOC107986482, LINC01411,
ENSG00000249031, ENSG00000251670, MIR4634, AC113391.1, UIMC1, FGFR4, ENSG00000248996, N4BP3, GMCL2, CLK4, ENSG00000274813, ZNF879, ENSG00000290043, HMGB3P22, ENSG00000280161, LINC01962, ENSG00000250222, ENSG00000250900, AC008443.4, AL033381.2, LINC01011, RNA5SP201, TUBB2A, SLC22A23, AL138831.2,
ENSG00000260239, CDYL-AS1, AL136307.1, F13A1, SNAPC5P1, LY86-AS1, LOC105374901, AL031123.5, RIOK1, CAGE1, ENSG00000219993, ENSG00000217746, BLOC1S5, BLOC1S5-TXNDC5, EEF1E1, ENSG00000265818, ENSG00000285216, SLC35B3, ENSG00000181355, RNU6ATAC21P, PAK1IP1, C6orf52, TMEM14C, GCM2, ENSG00000235051,
LOC101928253, EDN1, ENSG00000145979, ENSG00000289257, RN7SKP204, RNF182, AL022396.1, RNU7-133P, JARID2-AS1, DTNBP1, ENSG00000232947, ENSG00000216364, RNU6-1114P, ENSG00000289863, RBM24, ENSG00000287559, ENSG00000272269, KIF13A, DEK, AL357052.1, ID4, AL031767.2, PRL, AL033539.1, TDP2,
ACOT13, ARMH2, LOC105374981, AL133268.3, ENSG00000219681, CARMIL1, SLC17A3, ENSG00000242387, SLC17A2, TRIM38, H3C1, H4C1, H2AC4, H3C2, H1-2, H2AC6, H2BC4, ENSG00000291336, H1-4, H3C4, RPS10P1, H4C8, ENSG00000289447, H3C9P, BTN2A3P,
BTN2A1, ENSG00000290055, BTN1A1, HCG11, HMGN4, LOC105374988, CDCA7P1, ENSG00000220758, H3C10, H4C11, H2BC15, H1-5, H3C12, H2BC17, H2AC17, AL358933.1, ZSCAN16-AS1, PGBD1, ENSG00000224157, HCG20, DDX39B, DDX39B-AS1, SNORA38, ENSG00000289282, ENSG00000291302,
VARS1, SNORD48, SNHG32, BRD2, NUDT3, RPL7P25, SNRPC, BLTP3A, ANKS1A, ENSG00000286550, SCUBE3, ZNF76, DEF6, LOC124901310, ARMC12, ENSG00000232909, KCTD20, PXT1, MIR3925, CDKN1A, DINOL, PPIL1, TBC1D22B, TMEM217, TMEM217B,
ENSG00000204110, ITGAEP1, GLO1, SAYSD1, ENSG00000281969, FOXP4, FOXP4-AS1, BYSL, MED20, ENSG00000288721, TAF8, TRERF1, TBCC, CNPY3, ENSG00000287825, ENSG00000231113, PEX6, ENSG00000219222, LRRC73, EXOSC8P1, SLC29A1, TMEM151B, RUNX2, LOC105375082, ENSG00000164393,
AL391538.1, GLYATL3, CRISP2, AL359458.1, CRISP1, DEFB110, AL132799.1, TMEM14A, ENSG00000237674, LOC128092246, RN7SL244P, RPL31P28, KILH, KLHL31, LRRC1, AL049555.1, BEND6, KIAA1586, RAB23, PRIM2, PTP4A1, AL135905.1, LOC128125822, SCAT8, LOC100128293,
AL160262.1, FAM135A-AS1, RNU6-411P, AL589935.3, LOC100132834, OGFRL1, RNU4-66P, SLC17A5, CD109, CD109-AS1, LOC124901509, ENSG00000217488, RNU6-1016P, AL591030.1, MEI4, ENSG00000230309, HMGN3, ENSG00000231533, LCA5, AL391840.3, ENSG00000279659, AL132875.3, ELOVL4, LOC124901351, RPL35AP18,
TTK, AL359715.3, ENSG00000279022, AL359715.2, ENSG00000216352, LOC124900219, ENSG00000219702, PRSS35, SNX14, SNHG5, AL450338.2, ENSG00000111850, C6orf163, ENSG00000216324, RNU6-444P, AKIRIN2, ENSG00000271114, CNR1, LOC124901358, RNGTT, ENSG00000280277, ENSG00000289931, SRSF12, RRAGD, MAP3K7,
ENSG00000289081, ENSG00000279403, MTCYBP36, FUT9, UFL1, ENSG00000233797, KLHL32, ENSG00000283010, USP45, RPS3P5, SIM1, ASCC3, ENSG00000260000, RNU6-897P, AL357315.1, LIN28B-AS1, ENSG00000290011, ENSG00000286084, PRDM1, CRYBG1, AL356859.1, MIR587, SOBP, ENSG00000234206, ENSG00000280135,
SCML4, OSTM1-AS1, AFG1L, ENSG00000227072, ENSG00000287044, RPS12P13, AL390208.1, MICAL1, ENSG00000286691, CDK19, ENSG00000229276, REV3L, TRAF3IP2-AS1, FYN-DT, LINC02527, TUBE1, FAM229B, LOC101927664, ENSG00000288560, ENSG00000236347, ENSG00000289925, ENSG00000289198, FAM162B, GPRC6A, GOPC,
CEP85L, MCM9, AL137009.1, HSF2, SERINC1, ENSG00000279114, ENSG00000277408, AL512283.3, SMPDL3A, CLVS2, AL591428.1, HEY2-AS1, HEY2, NCOA7-AS1, HINT3, KIAA0408, MTCL3, ENSG00000255330, C6orf58, RPL21P64, BMPR1AP1, ENSG00000219666, TMEM200A, CCN2, MOXD1,
STX7, RPL21P66, TAAR6, TAAR3P, ENSG00000223586, TCF21, TARID, RN7SL408P, LINC03002, COX5BP2, BCLAF1, LOC124901408, ENSG00000216519, AL023284.4, LOC124900226, TNFAIP3, ENSG00000226004, ENSG00000229922, ABRACL, ENSG00000287820, AL355596.1, RN7SKP106, ENSG00000236822, HIVEP2, AL023581.1,
PEX3, ADAT2, RNA5SP221, ENSG00000278206, FUCA2, ENSG00000276680, AL023283.1, EPM2A, AL023806.1, SHPRH, ENSG00000217824, RPSAP40, ENSG00000227660, ZC3H12D, ENSG00000289045, RNU7-3P, PPIL4, ULBP2, ULBP3, LOC124901527, AKAP12, RNY4P20, SYNE1-AS1, LINC02840, FBXO5,
AL080276.2, CNKSR3, AL357075.3, LOC101928868, ENSG00000288520, SCAF8, TFB1M, ENSG00000220347, AL355297.2, TMEM242, ENSG00000271040, SNX9, RSPH3, TAGAP-AS1, FNDC1-AS1, AL357832.1, LINC02529, RPL21P69, MRPL18, TCP1, ENSG00000292246, LOC102724087, MAP3K4, MAP3K4-AS1, LOC124901457,
PACRG-AS3, PACRG-AS1, RPL37AP4, ENSG00000270419, C6orf118, TBXT, LNCDAT, MPC1, ENSG00000261420, ENSG00000235008, ENSG00000231654, CEP43, CCR6, AL121935.1, GPR31, AL353747.2, LOC102724220, AL356123.1, LINC02538, LINC02487, LINC01558, AL606970.1, ENSG00000223485, ENSG00000226445, PHF10,
AL354892.1, PDCD2, LOC105375118, AC188617.2, AC073957.2, GPER1, LOC105375303, ENSG00000205971, MAD1L1, SNX8, EIF3B, CHST12, LFNG, RN7SKP130, SDK1, SDK1-AS1, AP5Z1, RPL22P16, RBAK, RBAK-RBAKDN, ENSG00000188365, AC093620.1, TNRC18, ENSG00000290091, AC092171.4,
ENSG00000273084, LINC02983, MIR6874, RN7SL556P, EIF2AK1, INTS15, ENSG00000290835, C1GALT1, LINC03016, LOC100533631, GLCCI1, ENSG00000233108, ICA1, AC007128.2, COXFA4, AC007029.1, VWDE, TAS2R2, ARL4A, CRPPA-AS1, SOSTDC1, AGR2, AGR3, BRWD1P3, LOC101927609,
AC010082.1, ENSG00000223838, POLR1F, MACC1-OT1, ITGB8-AS1, SP8, LINC01162, CDCA7L, STEAP1B-AS1, HYCC1, NUP42, MALSU1, ABCE1P1, SUMO2P14, AC005165.3, LOC100506236, LINC03095, HOXA2, ENSG00000253552, ENSG00000277966, ENSG00000278592, EVX1-AS, HIBADH, AC005013.1, TRIL,
PRR15, SCRN1, FKBP14, ENSG00000235859, GARS1, CRHR2, ENSG00000290103, MINDY4, ITPRID1, ENSG00000228015, AC007350.1, RNU6-438P, LINC03013, SEPTIN7-DT, ELMO1, STARD3NL, ENSG00000231916, TRGV9, ENSG00000233854, POU6F2-AS1, ENSG00000188185, MPLKIP, SUGCT, LINC01449, AC010132.1,
C7orf25, AC005537.1, RNU7-35P, RNU6-575P, COA1, MRPS24, PGAM2, DDX56, ZMIZ2, H2AZ2, H2AZ2-DT, SNHG15, FASTKD4, ENSG00000289251, IGFBP3, AC004870.2, LINC03211, HUS1, SPMIP7, AC020743.1, AC020743.2, FIGNL1, ENSG00000290114, DDC-AS1, GRB10,
AC005999.2, LOC124900240, AC006459.1, VSTM2A-OT1, EGFR-AS1, ENSG00000280890, ZNF107, MIR6839, ZNF273, ERV3-1, ENSG00000289108, ENSG00000177418, KCTD7, ENSG00000284461, RABGEF1, AC027644.3, ENSG00000289177, GTF2IRD1P1, SBDS, MIR3914-1, MIR3914-2, TBL2, ENSG00000225969, CLDN4, LIMK1,
RFC2, AC211433.2, HIP1, POR, MIR4651, CCDC146, ENSG00000214439, ENSG00000291121, RSBN1L, APTR, AC003988.1, CD36, LOC101927269, AC005008.2, ENSG00000233491, PCLO, RNA5SP235, LINC03017, GRM3, ELAPOR2, ABCB1, DBF4, SLC25A40, AC003991.1, ENSG00000228928,
EEF1A1P28, ZNF804B, AC002064.2, FZD1, ANKIB1, KRIT1, ENSG00000285953, ENSG00000289027, GATAD1, AC007566.1, PEX1, RBM48, VPS50, CALCR, GNGT1, ENSG00000236861, COL1A2, PPP1R9A, PPP1R9A-AS1, MIR591, SLC25A13, SDHAF3, RPL7AP40, TAC1, ZNF789,
ZNF655, ZSCAN25, ENSG00000224448, CYP3A43, MBLAC1, AC073842.2, AC073842.1, LAMTOR4, TSC22D4, EPHB4, RN7SKP54, TRIM56, AP1S1, PLOD3, ZNHIT1, FIS1, FAM185A, AC105052.5, PMPCB, SLC26A5-AS1, ENSG00000225329, ENSG00000228393, KMT2E, ENSG00000239569, ENSG00000270764,
RNU6-1322P, PUS7, NAMPT, NAMPT-AS1, BCAP29, AC004839.2, DLD, AC005046.1, AC073326.2, ENSG00000223646, LOC107986837, MDFIC, LINC01393, MET, CFTR, ENSG00000234001, CTTNBP2, LSM8, RNU1-29P, FAM3C, ENSG00000213310, ENSG00000289578, ENSG00000234418, FEZF1, FEZF1-AS1,
ENSG00000225795, AC073311.1, NDUFA5, ENSG00000289345, ASB15-AS1, WASL, WASL-DT, SPAM1, RNU6-102P, ENSG00000279265, ENSG00000280347, ZNF800, GCC1, LRRC4, ENSG00000292309, AC018635.2, PRRT4, IMPDH1, RNA5SP242, RNA5SP243, CALU, CCDC136, ENSG00000275106, ENSG00000288881, LOC105375501,
ENSG00000290319, ZC3HC1, KLHDC10, AC087071.2, TMEM209, MEST, MESTIT1, ENSG00000274500, MIR29B1, MIR29A, PODXL, RPS15AP23, LRGUK, AKR1B1, CYREN, AC083862.2, CNOT4, STMP1, ENSG00000289600, AC078842.1, CREB3L2-AS1, TRIM24, SVOPL, KIAA1549, ZC3HAV1,
SLC37A3, RAB19, MKRN1, DENND2A, MRPS33, AC005692.2, TRBV12-2, TRBVB, TRBJ2-1, TRBJ2-2, TRBD2, TAS2R62P, ENSG00000225918, ENSG00000280144, C7orf33, AC005229.4, AC073314.1, ZNF777, AC004877.1, ATP6V0E2, ATP6V0E2-AS1, AC093458.1, ENSG00000279536, ENSG00000188707, REPIN1,
LOC128092247, SMARCD3, AC005486.1, RHEB, GALNT11, ENSG00000225416, XRCC2, RNU4-31P, LOC101927914, LOC105375610, LINC00689, AC004908.3, ENSG00000288580, MCPH1, MCPH1-DT, AC018398.1, AF287957.1, PRAG1, LINC02949, LOC105379224, ENSG00000289622, MFHAS1, ENSG00000270966, PPP1R3B, ENSG00000253887,
MSRA, ENSG00000260093, AC034111.2, AC079200.1, LINC03022, AC104964.2, XKR6, NEIL2, DEFB134, LINC00681, AC106845.1, AC019270.1, C8orf48, ENSG00000249368, ENSG00000253496, MICU3, ENSG00000289225, MTMR7, MTUS1-DT, ASAH1, ENSG00000245281, NAT1, PSD3-AS1, ENSG00000250316, SH2D4A,
SLC18A1, ATP6V1B2, AC018541.1, LINC02153, XPO7, DMTN, NUDT18, HRURF, BMP1, SLC39A14, PDLIM2, CCAR2, RHOBTB2, RPL23AP55, ENTPD4, ENSG00000253390, SLC25A37, ENSG00000253535, NEFM, AC107373.3, AC091185.1, ADRA1A, MIR548H4, AC090150.2, MIR6843,
RNU6-1086P, ENSG00000279302, ESCO2, RNU6-1276P, AC025871.2, MIR4288, EXTL3-AS1, ENSG00000259196, LOC101929470, AC131254.2, LINC02209, SMIM18, GTF2E2, UBXN8, SUMO2P16, AC068672.3, POFUT3, MAK16, LOC124902062, LINC01605, ZNF703, ADGRA2, GOT1L1, EIF4EBP1, AP006545.3,
NSD3, AC087623.2, LETM2, ENSG00000239218, FGFR1, AC016813.1, AC067817.1, PLEKHA2, ADAM9, TM2D2, AC010857.1, AC104393.1, AC027702.1, AP3M2, AC103724.3, RNF170, HOOK3, ENSG00000254673, POMK, ENSG00000254342, LOC100420534, ASNSP1, ENSG00000254065, PRKDC, ENSG00000233858,
ENSG00000253455, ENSG00000253702, ENSG00000286878, ENSG00000289095, AC090539.1, PXDNL, PCMTD1, ENSG00000228801, AC064807.4, ENSG00000254314, ST18-AS3, AC113139.1, ENSG00000254687, OPRK1, LINC02984, LYPLA1, RNU6ATAC32P, LYN, AC018607.1, BPNT2, ENSG00000288041, UBXN2B, CYP7A1, SDCBP, TOX-DT,
TOX, RNA5SP267, AC087664.1, ENSG00000253879, CA8, RAB2A, ENSG00000251396, AC068389.3, AC022182.2, MIR4470, NKAIN3, ENSG00000285971, GGH, COX6CP8, COXFA4P4, BHLHE22, LINC01299, AC100814.1, ARMC1, TRIM55, VXN, MYBL1, COPS5, AC021785.1, ENSG00000247570,
RNU1-101P, ENSG00000288966, EYA1, RPS20P20, TERF1, AC022893.3, ELOC, ENSG00000244295, RNU6-1300P, AC087627.1, AC103952.1, MIR2052, ENSG00000253777, ENSG00000270866, LINC01109, LINC01111, ZFHX4-AS1, ENSG00000276673, ENSG00000253952, IL7, ENSG00000285744, MRPS28, TPD52, ENSG00000276418, RN7SL41P,
RPS5P5, ZNF704, LOC105375924, AC009902.3, FABP9, FABP12, SLC10A5P1, LINC02235, AC105031.2, ENSG00000248978, ENSG00000203413, ENSG00000260493, AC011773.1, RBIS, CA1, ATP6V0D2, AF121898.1, MMP16, ENSG00000248231, RIPK2, COX6B1P6, ENSG00000275103, ENSG00000254182, NECAB1, PIP4P2,
AC104211.3, FLJ46284, ZNF317P1, CIBAR1, CIBAR1-DT, RBM12B, RBM12B-DT, RBM12B-AS1, TMEM67, CDH17, RAD54B, VIRMA, VIRMA-DT, RPS15AP26, DPY19L4, INTS8, AC087752.4, TP53INP1, ENSG00000253528, CFAP418, AP003465.2, PTDSS1, LAPTM4B, POP1, RN7SKP85,
AC016877.3, VPS13B, VPS13B-DT, ENSG00000237704, RN7SL350P, AC018442.2, ENSG00000253912, RGS22, LOC124901990, SNX31, LOC105375671, RNU6-1092P, PABPC1, ENSG00000253395, ENSG00000202360, AP001330.4, AP001330.1, RNU7-67P, ENSG00000271560, NCALD, MIR5680, ENSG00000246263, ATP6V1C1, AP003550.1, LOC105369147,
AC025370.1, ENSG00000255105, DCSTAMP, ZFPM2, ENSG00000253582, ANGPT1, EMC2, TMEM74, LOC101927413, SYBU, LINC01609, H2AZP7, CSMD3, AC055788.1, TNFRSF11B, CYCSP23, TAF2, AP005717.2, ENSG00000244642, DEPTOR, ENSG00000245330, COL14A1, ENSG00000255364, AC016405.1, TBC1D31,
AC068228.3, ENSG00000243498, NTAQ1, FER1L6-AS1, AC100871.2, ENSG00000253227, TMEM65, SQLE, SQLE-DT, AC084116.1, RNU6-869P, LRATD2, LOC105375753, PCAT2, CCAT2, CASC8, MYC, MIR1208, LOC124902022, ENSG00000253225, ENSG00000229140, LOC124900269, LOC124902026, SNORA72, EFR3A,
KCNQ3, AF228727.1, MIR7848, NDRG1, ST3GAL1, ENSG00000261220, ENSG00000289050, RPL23AP56, KHDRBS3, AC040914.1, LINC02055, ENSG00000289741, ENSG00000279786, DENND3, DENND3-AS1, ENSG00000280035, SLC45A4, TSNARE1, AC134682.1, RHPN1, RHPN1-AS1, EXOSC4, AC109322.1, MIR6847, ENSG00000290230,
MROH1, VPS28, ZFTRAF1, AC084125.1, FOXH1, ARHGAP39, ZNF252P-AS1, ZNF252P, DOCK8-AS1, LOC124902108, RNU6-1327P, RN7SL592P, AL353614.1, VLDLR, VLDLR-AS1, PUM3, ENSG00000289552, ENSG00000291284, RFX3, ENSG00000232104, ENSG00000288963, GLIS3-AS1, PLPP6, CDC37L1, CDC37L1-DT,
AK3, AL353151.2, RCL1, KDM4C, AL583805.2, PTPRD, PTPRD-AS1, LURAP1L, ENSG00000214121, LINC01235, LOC105375977, ENSG00000288556, ENSG00000289185, ENSG00000288876, ENSG00000289969, AL159169.2, AL512643.1, FREM1, ENSG00000215237, ENSG00000291185, RNU6-319P, BNC2-AS1, ENSG00000236857, RPS6P10, AL391834.1,
AL391834.2, AL391834.3, HACD4, ENSG00000215221, AL157937.1, AL451137.2, AL356133.2, ENSG00000254396, TEK, RIGI, NDUFB6, AL157884.2, CHMP5, BAG1, AL356489.2, RNU4ATAC11P, SNORD121A, DNAI1, FAM219A, CNTFR-AS1, SIGMAR1, IL11RA, AL355377.4, TESK1, ENSG00000288586,
CCDC107, RMRP, FAM221B, ENSG00000285645, AL135841.1, CLTA, MELK, ZBTB5, FBXO10, SLC25A51, SHB, ENSG00000255872, ENSG00000223716, ENSG00000237557, MIR4477A, FAM74A3, LINC01506, TJP2, APBA1, AL162412.1, PTAR1, ENSG00000289159, CEMIP2, RPS27AP15, AL451127.2,
RORB, ENSG00000270954, TRPM6, ENSG00000278040, GNA14-AS1, ENSG00000186940, LNCARSR, AL161782.1, RPS20P25, ENSG00000237072, TLE1-DT, ENSG00000290551, AL162726.4, ENSG00000273806, FRMD3, RMI1, SLC28A3-AS1, ENSG00000285987, NTRK2, AL354897.1, ENSG00000289214, ENSG00000235819, GAS1, GAS1RR, AL353752.2,
SPIN1, LOC124902204, LINC02843, S1PR3, AL353150.1, SECISBP2, SEMA4D, ENSG00000289123, IARS1, SNORA84, MIR3651, ENSG00000229530, MIR4670, ECM2, ZNF484, FGD3, ENSG00000200570, PCAT7, AL161729.2, AL354861.3, LOC158434, ENSG00000238251, ZNF367, AL133477.3, PRXL2C,
ZNF782, CTSV, ENSG00000289356, CCDC180, ENSG00000228174, TSTD2, AL162385.2, TRIM14, CORO2A, GALNT12, LOC124902229, COL15A1, ENSG00000270412, TGFBR1, AL162394.1, AL359710.1, NR4A3, ERP44, INVS, TEX10, TMEM246-AS1, GRIN3A, ENSG00000235901, ENSG00000229830, LINC01492,
ENSG00000270332, FKTN, ZNF462, ENSG00000226825, KLF4, ENSG00000230030, RPL36AP35, ELP1, ABITRAM, CTNNAL1, TXN, RNU6-1039P, LPAR1, ZNF483, UGCG, MIR4668, RNA5SP295, KIAA1958, ENSG00000230185, ZNF883, ENSG00000291094, ENSG00000282897, WHRN, ATP6V1G1, TMEM268,
TEX48, PAPPA-AS1, LOC107987014, CNTRL, GSN-AS1, TTLL11, RBM18, MRRF, OR1N2, SNORD90, RABGAP1, NEK6, LOC613206, ADGRD2, MIR181B2, SCAI, RABEPK, PBX3, LOC101929116, MVB12B, ENSG00000279137, AL356309.1, ZBTB34, ANGPTL2, DENRP4,
SLC2A8, ZNF79, NIBAN2, STXBP1, SH2D3C, AL162586.2, AK1, ST6GALNAC6, DPM2, AL360268.1, ENSG00000234771, DNM1, CIZ1, URM1, CERCAM, SPTAN1, DYNC2I2, MIGA2, LINC01503, ENSG00000226355, LOC124900275, PRRX2, C9orf78, USP20, AL158207.2,
FNBP1, AL136141.1, NCS1, ENSG00000289933, LOC128092248, ENSG00000236658, AIF1L, AL157938.2, NUP214, AL157938.4, ENSG00000285287, GTF3C4, DDX31, TSC1, GFI1B, CEL, MED22, RPL7A, BRD3OS, WDR5, ENSG00000273249, LOC105376314, PPP1R26-AS1, TMEM250, CARD9,
ENSG00000289701, SEC16A, C9orf163, DIPK1B, SNORA17B, RABL6, PHPT1, ENSG00000288873, CIMIP2A, BX255925.1, EXD3, NOXA1, PNPLA7, MT-ND1, MT-TL1, MT-TI, MT-CO3, ARSL, NLGN4X, PNPLA4, ARHGAP6, FRMPD4, LINC01203, OFD1, TRAPPC2,
PIGA, BMX, ACE2, ZRSR2, AP1S2, ENSG00000289237, RPL6P30, CTPS2, NHS, RAI2, LINC01456, PHKA2, ENSG00000286724, PDHA1, SH3KBP1, BCLAF3, ENSG00000288832, KLHL34, MBTPS2, RNU6-266P, AC004470.1, ENSG00000289084, EIF2S3, MIR6134, MAGEB4,
MAGEB1, TAB3, DMD, MIR3915, TMEM47, ENSG00000273704, FTH1P29, PRRG1, ENSG00000250349, AL121578.3, LINC03053, MKRN4P, ENSG00000226641, AL133329.1, FUNDC1, LINC01204, ENSG00000213997, RP2, ENSG00000288759, USP11, AL591503.1, ZNF41, ENSG00000196741, ZNF81, EBP,
ENSG00000286268, RBM3, AC115618.1, WDR13, WAS, AC231533.1, HDAC6, PIM2, NUDT10, NUDT11, ENSG00000232951, ENSG00000237528, FAM156A, GPR173, KANTR, RPSAP62, HSD17B10, PHF8, TSR2, GNL3L, MAGED2, APEX2, VCF2, RRAGB, ENSG00000230105,
NBDY, SPIN3, SPIN2A, ARHGEF9, LOC128031833, LOC100419786, LAS1L, AR, YIPF6, ENSG00000289038, EFNB1, SNX12, ZMYM3, RTL5, ERCC6L, HDAC8, ENSG00000285547, CDX4, ENSG00000233162, JPX, ENSG00000274430, ENSG00000276784, DDX3P2, ENSG00000273974, ENSG00000275254,
ENSG00000275625, RN7SL790P, RLIM, NEXMIF, ATRX, ATP7A, ENSG00000248503, ZNF711, CHM, ENSG00000215093, ENSG00000270745, FAM133A, NAP1L3, ENSG00000281566, TSPAN6, TMEM35A, BTK, RPL36A, RPL36A-HNRNPH2, ARMCX1, AC234775.3, RNU6-587P, ENSG00000178146, NXF4, ENSG00000230320,
BEX4, BEX2, TCEAL7, ENSG00000224031, PWWP3B, RADX, DNAAF6, NUP62CL, TSC22D3, NCBP2L, ENSG00000225728, PSMD10, ATG4A, COL4A6, COL4A5, ENSG00000289870, RTL9, ENSG00000228042, PAK3, CAPN6, ALG13, ENSG00000230502, TNPO3P1, MIR1264, ENSG00000270413,
PLS3, KLHL13, LINC01285, PGRMC1, SEPTIN6, ENSG00000279601, LOC107985694, FERP1, XIAP, SMARCA1, ZDHHC9, IGSF1, LOC124905218, FIRRE, FRMD7, HS6ST2, USP26, ENSG00000227008, GPC3, CCDC160, RNU4-44P, SMIM10, SMIM10L2B, ENSG00000228372, ZNF449,
ZNF75D, ENSG00000231513, HTATSF1, CD40LG, ENSG00000225125, LINC02931, Z96074.1, AL451048.1, LDOC1, SPANXA2-OT1, HMGB3, NSDHL, CETN2, PNCK, ENSG00000232725, HCFC1-AS1, HCFC1, TMEM187, MECP2, TKTL1, RPL10, AC245140.2, GDI1, IKBKG, AC006157.1

Transcription factor: SOX2 (SRY-box transcription factor 2)
